Gene list: GOMF_CARBOXYLIC_ACID_TRANSMEMBRANE_TRANSPORTER_ACTIVITY
Species: Homo sapiens
Database: MSigDB 2026.2.Hs, GO molecular function
Description: carboxylic acid transmembrane transporter activity
Exact source: GO:0046943

Members (193):
SLC16A3 ABCC1 AKR1C4 ABCC2 GRIK1 SLC7A2 SLC16A13 SLC10A2 GRIA2 SLC16A8 SLC6A15 SLC16A6 SLC38A10 SLC38A7 SLC6A5 SLC1A3 SLC22A13 SLC6A13 SLC1A1 SLC16A5 ABCC3 SLC51A SLC43A2 TSPO2 SLC6A17
ABCC4 SLC2A1 ABCD3 SLC10A3 SLC25A13 SLC25A21 SLC7A11 MPC1 SLC6A11 SLC6A7 SLC6A20 SLCO1B3 SLC6A6 SLC3A2 SLC27A4 SLC26A10P SLC43A1 ABCD2 SLC25A12 SLC38A9 MPC1L SLC25A2 SLC19A1 SFXN5 SLC26A5
MFSD12 SLC25A32 SLC26A1 SLC6A12 SLC35D1 SLC27A5 SLC16A14 SLC25A45 SLC7A14 SLC1A6 SLC25A1 SLC6A1 SLC1A4 GRIK4 SLC25A26 SLC26A7 SLC16A7 GRIA1 SLC36A4 SLC26A2 SLCO1B1 GRID2 ABCD4 SLC7A5 SLC17A7
SLC1A2 SLC22A9 SLC25A11 SLC16A1 SLCO1B3-SLCO1B7 SLC27A2 GRIN2B FABP3 TMEM44 CEACAM1 SLC7A10 CD36 SLC15A4 SLC47A1 ABCD1 SLC5A12 SLC7A7 SLC10A1 SLC35G1 SLC22A2 SLC26A6 SLC13A2 GRID1 SLC17A8 SLC22A7
SLC38A1 SLC10A5 SLC25A22 SLC25A18 SLC16A2 SLC25A35 SLC25A44 SLCO1C1 SLC25A29 SLC1A7 SLC36A3 SLC6A9 SLC5A8 SLC26A4 SLC3A1 GRIN1 SLC16A4 ABCG2 MFSD2A GRIN3A SLC7A8 SLC10A6 FABP1 SLC16A10 SLC17A6
SLC27A1 SLC6A8 SLC38A6 SLC16A12 SLC5A6 SLC43A3 SLC17A5 SLC27A6 SLC35D2 SLC7A4 GRIA3 SLC51B GRIN3B SLC7A3 SLC38A4 SLC26A8 MPC2 SLC38A3 FABP4 SLC7A1 SLC23A1 NHERF1 SLC1A5 GRIN2D SFXN1
SLC38A8 SLC13A3 SLC7A13 SLC23A2 SLC6A14 GRIN2C SLCO1B7 FABP2 SLC66A1 SLC25A10 SLC7A6 SLC36A1 SLC32A1 SLC26A3 SLC38A11 SLC16A11 SLC25A15 CTNS FABP5 GRIK2 ABCB11 SLC16A9 GRIK3 SLC26A9 SLC13A5
UCP2 ABCC11 SLC22A6 SFXN3 GRIK5 SLC19A2 ABCB1 SLC7A9 SLC38A5 SLC6A19 SLC38A2 SLC25A38 SLC36A2 GRIN2A SLC66A1LP SLC46A1 GRIA4 SLCO1A2
